Gene list: MP_INCREASED_SLEEP_DURATION
Species: Mus musculus
Database: MSigDB 2026.2.Mm, Mammalian Phenotype Ontology
Description: increase in the amount of time spent asleep in a defined period of time
Exact source: MP:0014638

Members (6):
Gpr45, Meis1, Sik3, Prnp, Fgf2, Npy2r
